# Driver genes in DLBCLNOS

Organism: Homo sapiens
Source: IntOGen compendium of mutational cancer drivers

Drivers (86):
- AR (androgen receptor): activating, (4% of 121 samples, CBIOP_WXS_DLBCL_DFCI_2018)
- ARID1A (AT-rich interaction domain 1A): loss of function, (5% of 153 samples, OTHER_WGS_DLBCL_NATCOM_2018); (8% of 37 samples, TCGA_WXS_DLBCLNOS)
- ARID1B (AT-rich interaction domain 1B): loss of function, (2% of 121 samples, CBIOP_WXS_DLBCL_DFCI_2018); (5% of 58 samples, CBIOP_WXS_DLBC_BROAD_2012)
- B2M (beta-2-microglobulin): loss of function, (3% of 121 samples, CBIOP_WXS_DLBCL_DFCI_2018); (5% of 58 samples, CBIOP_WXS_DLBC_BROAD_2012) | activating, (22% of 37 samples, TCGA_WXS_DLBCLNOS)
- BCL10 (BCL10 immune signaling adaptor): loss of function, (4% of 121 samples, CBIOP_WXS_DLBCL_DFCI_2018); (5% of 37 samples, TCGA_WXS_DLBCLNOS)
- BCL11B (BCL11 transcription factor B): activating, (11% of 37 samples, TCGA_WXS_DLBCLNOS)
- BCL2 (BCL2 apoptosis regulator): activating, (22% of 121 samples, CBIOP_WXS_DLBCL_DFCI_2018); (29% of 58 samples, CBIOP_WXS_DLBC_BROAD_2012); 1 more
- BCL6 (BCL6 transcription repressor): loss of function, (10% of 121 samples, CBIOP_WXS_DLBCL_DFCI_2018); (7% of 153 samples, OTHER_WGS_DLBCL_NATCOM_2018)
- BCL7A (BAF chromatin remodeling complex subunit BCL7A): activating, (2% of 121 samples, CBIOP_WXS_DLBCL_DFCI_2018)
- BCR (BCR activator of RhoGEF and GTPase): loss of function, (4% of 153 samples, OTHER_WGS_DLBCL_NATCOM_2018)
- BIRC6 (baculoviral IAP repeat containing 6): loss of function, (9% of 58 samples, CBIOP_WXS_DLBC_BROAD_2012); (7% of 153 samples, OTHER_WGS_DLBCL_NATCOM_2018)
- BRAF (B-Raf proto-oncogene, serine/threonine kinase): activating, (6% of 121 samples, CBIOP_WXS_DLBCL_DFCI_2018); (5% of 58 samples, CBIOP_WXS_DLBC_BROAD_2012)
- BTG1 (BTG anti-proliferation factor 1): activating, (26% of 121 samples, CBIOP_WXS_DLBCL_DFCI_2018); (19% of 58 samples, CBIOP_WXS_DLBC_BROAD_2012) | loss of function, (14% of 153 samples, OTHER_WGS_DLBCL_NATCOM_2018)
- BTG2 (BTG anti-proliferation factor 2): activating, (2% of 121 samples, CBIOP_WXS_DLBCL_DFCI_2018); (14% of 153 samples, OTHER_WGS_DLBCL_NATCOM_2018) | loss of function, (35% of 37 samples, TCGA_WXS_DLBCLNOS)
- CARD11 (caspase recruitment domain family member 11): activating, (12% of 121 samples, CBIOP_WXS_DLBCL_DFCI_2018); (19% of 58 samples, CBIOP_WXS_DLBC_BROAD_2012); 2 more
- CCND3 (cyclin D3): loss of function, (3% of 58 samples, CBIOP_WXS_DLBC_BROAD_2012)
- CCR7 (C-C motif chemokine receptor 7): loss of function, (1% of 153 samples, OTHER_WGS_DLBCL_NATCOM_2018)
- CD274 (CD274 molecule): loss of function, (3% of 121 samples, CBIOP_WXS_DLBCL_DFCI_2018)
- CD58 (CD58 molecule): loss of function, (6% of 121 samples, CBIOP_WXS_DLBCL_DFCI_2018)
- CD79B (CD79b molecule): loss of function, (17% of 121 samples, CBIOP_WXS_DLBCL_DFCI_2018) | activating, (5% of 153 samples, OTHER_WGS_DLBCL_NATCOM_2018); (14% of 37 samples, TCGA_WXS_DLBCLNOS)
- CDH1 (cadherin 1): activating, (2% of 121 samples, CBIOP_WXS_DLBCL_DFCI_2018)
- CDK12 (cyclin dependent kinase 12): activating, (4% of 153 samples, OTHER_WGS_DLBCL_NATCOM_2018)
- CIITA (class II major histocompatibility complex transactivator): activating, (7% of 58 samples, CBIOP_WXS_DLBC_BROAD_2012); (11% of 37 samples, TCGA_WXS_DLBCLNOS)
- CREBBP (CREB binding lysine acetyltransferase): loss of function, (15% of 121 samples, CBIOP_WXS_DLBCL_DFCI_2018); (17% of 58 samples, CBIOP_WXS_DLBC_BROAD_2012); 1 more | activating, (11% of 37 samples, TCGA_WXS_DLBCLNOS)
- CXCR4 (C-X-C motif chemokine receptor 4): loss of function, (2% of 121 samples, CBIOP_WXS_DLBCL_DFCI_2018)
- DDX3X (DEAD-box helicase 3 X-linked): loss of function, (5% of 37 samples, TCGA_WXS_DLBCLNOS)
- DGCR8 (DGCR8 microprocessor complex subunit): loss of function, (8% of 37 samples, TCGA_WXS_DLBCLNOS)
- DOT1L (DOT1 like histone lysine methyltransferase): loss of function, (2% of 121 samples, CBIOP_WXS_DLBCL_DFCI_2018)
- EBF1 (EBF transcription factor 1): loss of function, (9% of 121 samples, CBIOP_WXS_DLBCL_DFCI_2018) | activating, (3% of 58 samples, CBIOP_WXS_DLBC_BROAD_2012); (5% of 153 samples, OTHER_WGS_DLBCL_NATCOM_2018)
- EP300 (EP300 lysine acetyltransferase): activating, (6% of 121 samples, CBIOP_WXS_DLBCL_DFCI_2018); (8% of 153 samples, OTHER_WGS_DLBCL_NATCOM_2018)
- ETV6 (ETS variant transcription factor 6): activating, (3% of 121 samples, CBIOP_WXS_DLBCL_DFCI_2018); (5% of 37 samples, TCGA_WXS_DLBCLNOS)
- EZH2 (enhancer of zeste 2 polycomb repressive complex 2 subunit): activating, (7% of 121 samples, CBIOP_WXS_DLBCL_DFCI_2018); (10% of 58 samples, CBIOP_WXS_DLBC_BROAD_2012); 1 more
- FAS (Fas cell surface death receptor): loss of function, (6% of 121 samples, CBIOP_WXS_DLBCL_DFCI_2018)
- FAT3 (FAT atypical cadherin 3): activating, (7% of 121 samples, CBIOP_WXS_DLBCL_DFCI_2018)
- FAT4 (FAT atypical cadherin 4): loss of function, (14% of 121 samples, CBIOP_WXS_DLBCL_DFCI_2018); (12% of 153 samples, OTHER_WGS_DLBCL_NATCOM_2018); 1 more
- FHIT (fragile histidine triad diadenosine triphosphatase): activating, (5% of 58 samples, CBIOP_WXS_DLBC_BROAD_2012)
- GNA13 (G protein subunit alpha 13): loss of function, (9% of 153 samples, OTHER_WGS_DLBCL_NATCOM_2018)
- H3C2 (H3 clustered histone 2): activating, (9% of 58 samples, CBIOP_WXS_DLBC_BROAD_2012)
- HLA-A (major histocompatibility complex, class I, A): loss of function, (8% of 121 samples, CBIOP_WXS_DLBCL_DFCI_2018); (5% of 58 samples, CBIOP_WXS_DLBC_BROAD_2012); 1 more
- HLA-B (major histocompatibility complex, class I, B): loss of function, (9% of 121 samples, CBIOP_WXS_DLBCL_DFCI_2018); (8% of 37 samples, TCGA_WXS_DLBCLNOS)
- HLA-C (major histocompatibility complex, class I, C): loss of function, (2% of 121 samples, CBIOP_WXS_DLBCL_DFCI_2018)
- ID3 (inhibitor of DNA binding 3): loss of function, (5% of 37 samples, TCGA_WXS_DLBCLNOS)
- IKZF3 (IKAROS family zinc finger 3): activating, (4% of 121 samples, CBIOP_WXS_DLBCL_DFCI_2018); (3% of 153 samples, OTHER_WGS_DLBCL_NATCOM_2018)
- IRF4 (interferon regulatory factor 4): activating, (3% of 153 samples, OTHER_WGS_DLBCL_NATCOM_2018); (16% of 37 samples, TCGA_WXS_DLBCLNOS)
- KDR (kinase insert domain receptor): loss of function, (11% of 37 samples, TCGA_WXS_DLBCLNOS)
- KMT2D (lysine methyltransferase 2D): loss of function, (23% of 121 samples, CBIOP_WXS_DLBCL_DFCI_2018); (19% of 58 samples, CBIOP_WXS_DLBC_BROAD_2012); 2 more
- KRAS (KRas proto-oncogene, GTPase): activating, (2% of 121 samples, CBIOP_WXS_DLBCL_DFCI_2018); (5% of 58 samples, CBIOP_WXS_DLBC_BROAD_2012)
- LYN (LYN proto-oncogene, Src family tyrosine kinase): loss of function, (2% of 121 samples, CBIOP_WXS_DLBCL_DFCI_2018) | activating, (8% of 37 samples, TCGA_WXS_DLBCLNOS)
- MALT1 (MALT1 paracaspase): activating, (3% of 153 samples, OTHER_WGS_DLBCL_NATCOM_2018)
- MAP2K1 (mitogen-activated protein kinase kinase 1): activating, (5% of 121 samples, CBIOP_WXS_DLBCL_DFCI_2018); (7% of 58 samples, CBIOP_WXS_DLBC_BROAD_2012)
- MEF2B (myocyte enhancer factor 2B): loss of function, (10% of 121 samples, CBIOP_WXS_DLBCL_DFCI_2018); (14% of 58 samples, CBIOP_WXS_DLBC_BROAD_2012) | activating, (7% of 153 samples, OTHER_WGS_DLBCL_NATCOM_2018)
- MYD88 (MYD88 innate immune signal transduction adaptor): activating, (17% of 121 samples, CBIOP_WXS_DLBCL_DFCI_2018); (12% of 58 samples, CBIOP_WXS_DLBC_BROAD_2012); 2 more
- NCOR1 (nuclear receptor corepressor 1): loss of function, (3% of 153 samples, OTHER_WGS_DLBCL_NATCOM_2018)
- NFKB2 (nuclear factor kappa B subunit 2): activating, (8% of 37 samples, TCGA_WXS_DLBCLNOS)
- NFKBIA (NFKB inhibitor alpha): loss of function, (5% of 58 samples, CBIOP_WXS_DLBC_BROAD_2012); (14% of 37 samples, TCGA_WXS_DLBCLNOS)
- NFKBIE (NFKB inhibitor epsilon): activating, (3% of 121 samples, CBIOP_WXS_DLBCL_DFCI_2018); (14% of 37 samples, TCGA_WXS_DLBCLNOS)
- NOTCH1 (notch receptor 1): loss of function, (3% of 58 samples, CBIOP_WXS_DLBC_BROAD_2012)
- NOTCH2 (notch receptor 2): loss of function, (5% of 121 samples, CBIOP_WXS_DLBCL_DFCI_2018); (6% of 153 samples, OTHER_WGS_DLBCL_NATCOM_2018); 1 more
- P2RY8 (P2Y receptor family member 8): loss of function, (9% of 121 samples, CBIOP_WXS_DLBCL_DFCI_2018); (12% of 58 samples, CBIOP_WXS_DLBC_BROAD_2012) | activating, (7% of 153 samples, OTHER_WGS_DLBCL_NATCOM_2018); (16% of 37 samples, TCGA_WXS_DLBCLNOS)
- PABPC1 (poly(A) binding protein cytoplasmic 1): activating, (2% of 121 samples, CBIOP_WXS_DLBCL_DFCI_2018); (5% of 58 samples, CBIOP_WXS_DLBC_BROAD_2012)
- PAX5 (paired box 5): loss of function, (2% of 121 samples, CBIOP_WXS_DLBCL_DFCI_2018)
- PIM1 (Pim-1 proto-oncogene, serine/threonine kinase): activating, (29% of 121 samples, CBIOP_WXS_DLBCL_DFCI_2018); (27% of 37 samples, TCGA_WXS_DLBCLNOS) | loss of function, (22% of 58 samples, CBIOP_WXS_DLBC_BROAD_2012); (18% of 153 samples, OTHER_WGS_DLBCL_NATCOM_2018)
- POU2F2 (POU class 2 homeobox 2): loss of function, (7% of 121 samples, CBIOP_WXS_DLBCL_DFCI_2018) | activating, (7% of 58 samples, CBIOP_WXS_DLBC_BROAD_2012)
- PRDM1 (PR/SET domain 1): loss of function, (7% of 121 samples, CBIOP_WXS_DLBCL_DFCI_2018); (8% of 153 samples, OTHER_WGS_DLBCL_NATCOM_2018)
- PREX2 (phosphatidylinositol-3,4,5-trisphosphate dependent Rac exchange factor 2): activating, (7% of 58 samples, CBIOP_WXS_DLBC_BROAD_2012)
- PRKCB (protein kinase C beta): activating, (4% of 153 samples, OTHER_WGS_DLBCL_NATCOM_2018)
- PTPN6 (protein tyrosine phosphatase non-receptor type 6): loss of function, (3% of 121 samples, CBIOP_WXS_DLBCL_DFCI_2018); (8% of 37 samples, TCGA_WXS_DLBCLNOS)
- PTPRC (protein tyrosine phosphatase receptor type C): loss of function, (2% of 153 samples, OTHER_WGS_DLBCL_NATCOM_2018)
- RASA2 (RAS p21 protein activator 2): loss of function, (3% of 121 samples, CBIOP_WXS_DLBCL_DFCI_2018)
- RBM38 (RNA binding motif protein 38): loss of function, (3% of 153 samples, OTHER_WGS_DLBCL_NATCOM_2018)
- RHOA (ras homolog family member A): activating, (4% of 121 samples, CBIOP_WXS_DLBCL_DFCI_2018); (5% of 37 samples, TCGA_WXS_DLBCLNOS)
- SGK1 (serum/glucocorticoid regulated kinase 1): activating, (12% of 121 samples, CBIOP_WXS_DLBCL_DFCI_2018); (14% of 58 samples, CBIOP_WXS_DLBC_BROAD_2012) | loss of function, (12% of 153 samples, OTHER_WGS_DLBCL_NATCOM_2018)
- SOCS1 (suppressor of cytokine signaling 1): activating, (12% of 153 samples, OTHER_WGS_DLBCL_NATCOM_2018) | loss of function, (19% of 37 samples, TCGA_WXS_DLBCLNOS)
- SPEN (spen family transcriptional repressor): loss of function, (6% of 121 samples, CBIOP_WXS_DLBCL_DFCI_2018); (4% of 153 samples, OTHER_WGS_DLBCL_NATCOM_2018); 1 more
- STAT3 (signal transducer and activator of transcription 3): activating, (7% of 121 samples, CBIOP_WXS_DLBCL_DFCI_2018); (7% of 58 samples, CBIOP_WXS_DLBC_BROAD_2012); 2 more
- STAT6 (signal transducer and activator of transcription 6): activating, (3% of 153 samples, OTHER_WGS_DLBCL_NATCOM_2018); (11% of 37 samples, TCGA_WXS_DLBCLNOS)
- TBL1XR1 (TBL1X/Y related 1): activating, (10% of 121 samples, CBIOP_WXS_DLBCL_DFCI_2018); (7% of 153 samples, OTHER_WGS_DLBCL_NATCOM_2018)
- TBX3 (T-box transcription factor 3): loss of function, (4% of 153 samples, OTHER_WGS_DLBCL_NATCOM_2018)
- TCL1A (TCL1 family AKT coactivator A): loss of function, (3% of 121 samples, CBIOP_WXS_DLBCL_DFCI_2018)
- TMSB4X (thymosin beta 4 X-linked): loss of function, (9% of 121 samples, CBIOP_WXS_DLBCL_DFCI_2018); (7% of 58 samples, CBIOP_WXS_DLBC_BROAD_2012); 2 more
- TNFAIP3 (TNF alpha induced protein 3): loss of function, (2% of 121 samples, CBIOP_WXS_DLBCL_DFCI_2018); (3% of 153 samples, OTHER_WGS_DLBCL_NATCOM_2018); 1 more
- TNFRSF14 (TNF receptor superfamily member 14): loss of function, (12% of 121 samples, CBIOP_WXS_DLBCL_DFCI_2018); (10% of 58 samples, CBIOP_WXS_DLBC_BROAD_2012); 1 more
- TP53 (tumor protein p53): loss of function, (21% of 121 samples, CBIOP_WXS_DLBCL_DFCI_2018); (15% of 153 samples, OTHER_WGS_DLBCL_NATCOM_2018); 1 more | activating, (22% of 58 samples, CBIOP_WXS_DLBC_BROAD_2012)
- UBE2A (ubiquitin conjugating enzyme E2 A): loss of function, (5% of 37 samples, TCGA_WXS_DLBCLNOS)
- XPO1 (exportin 1): activating, (5% of 121 samples, CBIOP_WXS_DLBCL_DFCI_2018); (3% of 153 samples, OTHER_WGS_DLBCL_NATCOM_2018); 1 more
- ZFHX3 (zinc finger homeobox 3): activating, (7% of 58 samples, CBIOP_WXS_DLBC_BROAD_2012)

Parent terms: is a Cancer driver genes, all tumour types
